GO term: negative regulation of SMAD protein signal transduction
Species: Sus scrofa
Database: Gene Ontology annotations
Description: Any process that decreases the rate, frequency or extent of the SMAD protein signaling pathway.
Identifier: GO:0060392
Parent terms: is a regulation of SMAD protein signal transduction; is a negative regulation of transmembrane receptor protein serine/threonine kinase signaling pathway; is a negative regulation of intracellular signal transduction
Regulates: negatively regulates SMAD protein signal transduction
Aspect: biological process
Evidence codes: IBA biological aspect of ancestor; IEA electronic annotation

Genes annotated directly (1):
- FAM89B (family with sequence similarity 89 member B): involved in, IBA; IEA

Genes annotated directly: involved in, IEA (13):
CILP, CRKL, DKK1, EMILIN1, GREM1, LDLRAD4, LOC100520248, OVOL2, SKI, SMAD6, SMAD7, TGFBR3, UCMA
